Relations of Homo sapiens TSSK4 in MSigDB transcription factor motif sets, through Pathway Commons

TSSK4 has its expression controlled by AHR; ITGAL; PAX4; PITX2; VDR.